PC(14:0/20:4(5Z,8Z,11Z,14Z))
Homo sapiens, Harmonizome dataset HMDB Metabolites of Enzymes

Link: http://www.hmdb.ca/metabolites/HMDB07883
Set type: metabolite
Association: protein-metabolite associations by manual literature curation
Measurement: association by literature curation

Genes (77):
ABCB4, APOA5, ARFGAP1, ATP10A, ATP10B, ATP10D, ATP11A, ATP11B, ATP11C, ATP8A1, ATP8A2, ATP8B1, ATP8B2, ATP8B3, ATP8B4, ATP9A, BDH1, CEPT1, CHKA, CHPT1, CLC, LCAT, LPCAT1, LPCAT2, LPCAT3,
LRAT, LYPLA1, LYPLA2, MOGAT2, PCTP, PCYT1A, PCYT1B, PEBP1, PEBP4, PEMT, PITPNA, PITPNB, PITPNM1, PITPNM2, PITPNM3, PLA2G10, PLA2G12A, PLA2G12B, PLA2G15, PLA2G1B, PLA2G2A, PLA2G2C, PLA2G2D, PLA2G2E, PLA2G2F,
PLA2G3, PLA2G4A, PLA2G4B, PLA2G4C, PLA2G4D, PLA2G4E, PLA2G4F, PLA2G5, PLA2G6, PLB1, PLCD3, PLD1, PLD2, PLD3, PLD4, PLD6, PLSCR1, PLSCR2, PLSCR3, PLSCR4, PLSCR5, PLTP, PNPLA6, PTDSS1, SCGB1A1,
SGMS1, SGMS2
